CUX1 (cut like homeobox 1)
Homo sapiens, ChEA3 tissue library, muscle

Content: genes co-expressed with the factor in samples of this tissue

Co-expressed genes (300):
IGF1R, ANKRD6, TNRC18, EHD3, ATP11A, PACS1, MRTFA, ZNF827, IGSF9B, ST6GAL1, PLXNA4, ARID1A, CTNND2, FHOD3, CUX2, KIF26B, SLC22A23, CACNA1C, MGRN1, TANC1, WWC3, LGR4, MEGF8, DPYSL3, MICAL3,
STAT3, SEMA5A, GPRIN3, FBXL7, FRAS1, ARHGEF11, SIPA1L2, PKIG, PCDHA12, SORBS2, ZMIZ1, RBM20, ERC1, CELSR1, TTC28, MAP6, NPTXR, ANKRD11, LAMA5, TECPR2, SLC27A6, TET3, CRTC3, FAM168A, HCFC1,
ATXN1, JUP, PRRC2B, ABCA2, PRDM11, EXOC6B, ASXL1, CIC, LIMS2, VGLL4, ABLIM1, UBE2H, AGRN, SRCAP, CNOT11, MROH1, CDH2, ARHGAP1, CREBBP, SYT9, MAGI1, CCDC85C, BCL9L, SEPTIN5, RP11-415I12.2,
KCNK3, RAI1, DCLK2, EP400, POPDC1, MLLT1, EEIG1, LARP1, FZD8, PCDHGB6, RBPMS, DNAH10OS, GPR22, SLC5A1, EP300, GATA6, KMT2D, LRRC10, HEPH, KDM4B, SPATA19, PCDHA8, MYL9, PSKH1, MAN1C1,
SYNPR, RERE, SUSD6, LRATD2, DPYSL4, ROR1, PKD1, SEC16A, CAMK1D, ERBB2, MAML1, BMPR2, GATA4, FHL2, TNNI3K, CMTM4, ZNF532, ADGRL1, CXADR, NIBAN1, PLAGL2, PI4KA, LDB1, CHRM2, EPPK1,
HRH2, LEFTY2, NAV1, MYH10, TEAD3, NAP1L3, MYBPC3, TBX20, CTIF, SPHKAP, HRK, UBR4, ZNF609, SPATC1, LRRC49, FOXK1, COL9A1, COL4A2, HECW2, KRABD3, ARHGEF17, CADM4, MYOCD, SPPL3, DCHS1,
DENND5B, POPDC2, PLEKHA7, PTPN21, MECP2, TSPYL3, BCAR1, KCNH2, ACOX3, DLG5, EPN2, NOL4L, CASZ1, MEF2A, CACNA1B, ZNF362, ZNF512B, NCOA6, GJC1, TRRAP, ZFPM2, PCDHA11, TMEM127, NUTM2D, MARK2,
CDC42BPB, ASAH1, SETD1B, DAB2IP, GCNT2, HSPB7, SHROOM3, CYFIP2, FNBP1, DMWD, KMT2B, EDDM3A, RASL11B, LAMB2, SLCO3A1, BCAM, MGAT5, CGNL1, KLHDC8B, LMTK2, GPR158, MAST4, GAB1, DOK6, RPL5P19,
CABIN1, TMEM179, CERS4, CACNA2D2, MTUS2, CHMP4C, TP53INP2, DENND5A, LMO4, MARCHF11, MTCL2, PLN, FARP1, SYNDIG1, ATP2B4, AFF3, MGAT3, AQP10, GRID1, TRIM24, PCDHB2, ST6GAL2, UNC5B, MMP15, BBS1,
GRAMD4, RUNX1T1, FGF12, NEO1, GRB7, TUB, NCOR2, CIB4, SYTL5, AEBP1, PLD3, SYNPO2L, GUCY1A1, KLHDC7A, KCNK13, CRIP2, SFRP1, OSBP2, ZCCHC14, RP5-878I13.2, HAND2, NUTM2B, KDM6B, PCDHA6, CASKIN2,
DVL3, ADCY6, JPH3, MAML3, RTL6, PLEKHG2, TNNI3, CYP2A6, MMP24, CNN1, DDR1, PRR12, PKP2, JAZF1, PBX1, HCN4, TBX10, RAB3IP, PCDH20, BCL9, AL034550.1, AUTS2, ARHGAP35, PALM2AKAP2, EIF4HP2,
CACFD1, HUWE1, DAAM1, GATAD2B, PHF21A, PHF12, B4GALNT3, SMURF1, COL4A5, ST3GAL1, LAPTM4B, IGSF3, FAM193A, SDC3, FHIP2B, RNF216, PHF24, NIPAL4, CACNB2, ADAMTS10, CADPS, ZBTB4, BRD4, KIFAP3, ADD1
